phosphatidylinositol-45-bisphosphate 3-kinase activity
Homo sapiens, miEAA, miRPathDB GO Molecular function mature

microRNAs (3):
hsa-miR-101-3p, hsa-miR-10b-5p, hsa-miR-125b-5p
